# Underdeveloped supraorbital ridges

Organism: Homo sapiens
Source: Human Phenotype Ontology gene annotations

Flatness of the supraorbital portion of the frontal bones.

Genes with this phenotype in their diseases (61):
- SOX11 (SRY-box transcription factor 11): intellectual developmental disorder with microcephaly and with or without ocular malformations or hypogonadotropic hypogonadism (OMIM:615866, 1/2)
- NKX2-5 (NK2 homeobox 5): Tetralogy of Fallot (ORPHA:3303, frequent)
- KRAS (KRas proto-oncogene, GTPase): cardiofaciocutaneous syndrome 1 (OMIM:115150); Cardiofaciocutaneous syndrome (ORPHA:1340, very frequent)
- PEX10 (peroxisomal biogenesis factor 10): Zellweger syndrome (ORPHA:912, frequent)
- GDF1 (growth differentiation factor 1): Tetralogy of Fallot (ORPHA:3303, frequent)
- JAG1 (jagged canonical Notch ligand 1): Tetralogy of Fallot (ORPHA:3303, frequent)
- BRAF (B-Raf proto-oncogene, serine/threonine kinase): cardiofaciocutaneous syndrome 1 (OMIM:115150); Cardiofaciocutaneous syndrome (ORPHA:1340, very frequent)
- RAB23 (RAB23, member RAS oncogene family): RAB23-related Carpenter syndrome (OMIM:201000)
- AMOTL1 (angiomotin like 1): craniofaciocardiohepatic syndrome (OMIM:621192, 1/1)
- PEX6 (peroxisomal biogenesis factor 6): Zellweger syndrome (ORPHA:912, frequent)
- MEGF8 (multiple EGF like domains 8): MEGF8-related Carpenter syndrome (OMIM:614976, 1/5)
- MYOD1 (myogenic differentiation 1): myopathy, congenital, with diaphragmatic defects, respiratory insufficiency, and dysmorphic facies (OMIM:618975, 1/1)
- HBA1 (hemoglobin subunit alpha 1): Alpha-thalassemia-intellectual disability syndrome linked to chromosome 16 (ORPHA:98791, occasional)
- PEX1 (peroxisomal biogenesis factor 1): Zellweger syndrome (ORPHA:912, frequent)
- ANTXR1 (ANTXR cell adhesion molecule 1): GAPO syndrome (ORPHA:2067, very frequent)
- NKX2-6 (NK2 homeobox 6): Tetralogy of Fallot (ORPHA:3303, frequent)
- GHR (growth hormone receptor): Laron syndrome (ORPHA:633, frequent)
- SIK3 (SIK family kinase 3): spondyloepimetaphyseal dysplasia, Krakow type (OMIM:618162, 2/2)
- ZIC1 (Zic family zinc finger 1): Non-syndromic bicoronal craniosynostosis (ORPHA:35099, frequent)
- GATA5 (GATA binding protein 5): Tetralogy of Fallot (ORPHA:3303, frequent)
- MASP1 (MBL associated serine protease 1): 3MC syndrome 1 (OMIM:257920)
- TBX1 (T-box transcription factor 1): Tetralogy of Fallot (ORPHA:3303, frequent)
- PEX14 (peroxisomal biogenesis factor 14): Zellweger syndrome (ORPHA:912, frequent)
- DRG1 (developmentally regulated GTP binding protein 1): Tan-Almurshedi syndrome (OMIM:620641, 4/4)
- SLC25A24 (solute carrier family 25 member 24): Gorlin-Chaudhry-Moss syndrome (ORPHA:2095, very frequent); Fontaine progeroid syndrome (OMIM:612289, 5/5)
- CITED2 (Cbp/p300 interacting transactivator with ED-rich tail 2): Tetralogy of Fallot (ORPHA:3303, frequent)
- KDR (kinase insert domain receptor): Tetralogy of Fallot (ORPHA:3303, frequent)
- PEX2 (peroxisomal biogenesis factor 2): Zellweger syndrome (ORPHA:912, frequent)
- MAP2K1 (mitogen-activated protein kinase kinase 1): cardiofaciocutaneous syndrome 1 (OMIM:115150); Cardiofaciocutaneous syndrome (ORPHA:1340, very frequent)
- RBM10 (RNA binding motif protein 10): TARP syndrome (ORPHA:2886, frequent); TARP syndrome (OMIM:311900)
- NEU1 (neuraminidase 1): Juvenile sialidosis type 2 (ORPHA:93399, occasional); Congenital sialidosis type 2 (ORPHA:93400, occasional)
- TWIST1 (twist family bHLH transcription factor 1): Non-syndromic bicoronal craniosynostosis (ORPHA:35099, frequent)
- PEX12 (peroxisomal biogenesis factor 12): Zellweger syndrome (ORPHA:912, frequent)
- PEX11B (peroxisomal biogenesis factor 11 beta): Zellweger syndrome (ORPHA:912, frequent)
- TRAPPC9 (trafficking protein particle complex subunit 9): Intellectual disability-obesity-brain malformations-facial dysmorphism syndrome (ORPHA:352530, very frequent)
- PEX26 (peroxisomal biogenesis factor 26): Zellweger syndrome (ORPHA:912, frequent)
- ESCO2 (establishment of sister chromatid cohesion N-acetyltransferase 2): Roberts syndrome (ORPHA:3103, frequent)
- PEX5 (peroxisomal biogenesis factor 5): Zellweger syndrome (ORPHA:912, frequent)
- SKIC3 (SKI3 subunit of superkiller complex): trichohepatoenteric syndrome 1 (OMIM:222470)
- PIK3CD (phosphatidylinositol-4,5-bisphosphate 3-kinase catalytic subunit delta): Combined immunodeficiency with facio-oculo-skeletal anomalies (ORPHA:221139, frequent); Roifman-Chitayat Syndrome (OMIM:613328)
- GJA5 (gap junction protein alpha 5): Tetralogy of Fallot (ORPHA:3303, frequent)
- FGFR3 (fibroblast growth factor receptor 3): Non-syndromic bicoronal craniosynostosis (ORPHA:35099, frequent)
- PTCH1 (patched 1): holoprosencephaly 7 (OMIM:610828, 1/4)
- GATA6 (GATA binding protein 6): Tetralogy of Fallot (ORPHA:3303, frequent)
- GATA4 (GATA binding protein 4): Tetralogy of Fallot (ORPHA:3303, frequent)
- PEX16 (peroxisomal biogenesis factor 16): Zellweger syndrome (ORPHA:912, frequent)
- PEX19 (peroxisomal biogenesis factor 19): Zellweger syndrome (ORPHA:912, frequent)
- LZTR1 (leucine zipper like post translational regulator 1): Noonan syndrome 10 (OMIM:616564, 5/7); Noonan syndrome 2 (OMIM:605275, 5/7)
- KNSTRN (kinetochore localized astrin (SPAG5) binding protein): Combined immunodeficiency with facio-oculo-skeletal anomalies (ORPHA:221139, frequent); Roifman-Chitayat Syndrome (OMIM:613328)
- FLT4 (fms related receptor tyrosine kinase 4): Tetralogy of Fallot (ORPHA:3303, frequent)
- KIF11 (kinesin family member 11): Microcephaly-chorioretinopathy-lymphedema syndrome (ORPHA:2526, occasional)
- PEX13 (peroxisomal biogenesis factor 13): Zellweger syndrome (ORPHA:912, frequent)
- HBA2 (hemoglobin subunit alpha 2): Alpha-thalassemia-intellectual disability syndrome linked to chromosome 16 (ORPHA:98791, occasional)
- MAP2K2 (mitogen-activated protein kinase kinase 2): cardiofaciocutaneous syndrome 1 (OMIM:115150); Cardiofaciocutaneous syndrome (ORPHA:1340, very frequent)
- ZFPM2 (zinc finger protein, FOG family member 2): Tetralogy of Fallot (ORPHA:3303, frequent)
- PRMT7 (protein arginine methyltransferase 7): short stature-brachydactyly-obesity-global developmental delay syndrome (OMIM:617157, 1/1)
- PPP1R21 (protein phosphatase 1 regulatory subunit 21): neurodevelopmental disorder with hypotonia, facial dysmorphism, and brain abnormalities (OMIM:619383, 1/6)
- SPOP (speckle type BTB/POZ protein): neurodevelopmental disorder with microcephaly and dysmorphic facies (OMIM:618828, 1/2)
- TCF12 (transcription factor 12): Non-syndromic bicoronal craniosynostosis (ORPHA:35099, frequent)
- FGFR2 (fibroblast growth factor receptor 2): Beare-Stevenson cutis gyrata syndrome (OMIM:123790, 1/1); Jackson-Weiss syndrome (ORPHA:1540, frequent)
- PEX3 (peroxisomal biogenesis factor 3): Zellweger syndrome (ORPHA:912, frequent)

Identifier: HP:0009891
Synonyms: Depressed supraorbital margins; Depressed supraorbital ridge; Flat supraorbital margins; Flat supraorbital ridge; Flattened bony protrusion above eyes; Hypoplasia of supraorbital margins
Parent terms: is a Abnormality of the supraorbital ridges
